Organism: Homo sapiens
Source: Enrichr library GO Biological Process 2026
Set type: genes annotated to a Gene Ontology biological process
Resource: http://www.geneontology.org/

Genes (10):
- SFRP2 (secreted frizzled related protein 2)
- MEOX2 (mesenchyme homeobox 2)
- SMO (smoothened, frizzled class receptor)
- IHH (Indian hedgehog signaling molecule)
- MTHFD1 (methylenetetrahydrofolate dehydrogenase, cyclohydrolase and formyltetrahydrofolate synthetase 1)
- PPP2R3A (protein phosphatase 2 regulatory subunit B''alpha)
- LOXL3 (lysyl oxidase like 3)
- PTCH1 (patched 1)
- SHH (sonic hedgehog signaling molecule)
- MEOX1 (mesenchyme homeobox 1)

Gene list: Somite Development (GO:0061053)
